Organism: Saccharomyces cerevisiae S288C
Source: Gene Ontology annotations
Aspect: biological process
Evidence codes: IEA electronic annotation; IMP mutant phenotype

Genes annotated directly (4):
- SOD2: involved in, IEA
- SOD1: involved in, IMP PMID:3290902; IEA
- RSM26 (mitochondrial 37S ribosomal protein mS42 RSM26): involved in, IEA
- MRP1 (mitochondrial 37S ribosomal protein mS43 MRP1): involved in, IEA

Further genes annotated to more specific terms (7):
- CCS1 (copper chaperone CCS1)
- CTA1 (catalase A)
- CTT1 (catalase T)
- CUP1-1 (metallothionein CUP1-1)
- CUP1-2 (metallothionein CUP1-2)
- TRR1 (thioredoxin-disulfide reductase TRR1)
- TRR2 (thioredoxin-disulfide reductase TRR2)

GO term: superoxide metabolic process
The chemical reactions and pathways involving superoxide, the superoxide anion O2- (superoxide free radical), or any compound containing this species.
Identifier: GO:0006801
Synonyms: oxygen free radical metabolic process; oxygen free radical metabolism; superoxide free radical metabolic process; superoxide free radical metabolism; superoxide metabolism
Parent terms: is a reactive oxygen species metabolic process
Child terms with annotated genes: removal of superoxide radicals (11)
